GO term: mitogen-activated protein kinase binding
Species: Mus musculus
Database: Gene Ontology annotations
Description: Binding to a mitogen-activated protein kinase.
Identifier: GO:0051019
Synonyms: MAP kinase binding; MAPK binding
Parent terms: is a protein kinase binding
Child terms with annotated genes: mitogen-activated protein kinase p38 binding (9)
Aspect: molecular function
Evidence codes: IBA biological aspect of ancestor; IDA direct assay; IEA electronic annotation; IPI physical interaction; ISO sequence orthology; ISS sequence or structural similarity

Genes annotated directly (15):
- Dusp1 (dual specificity phosphatase 1): enables, IDA PMID:8221888; IPI with Mapk1 PMID:8221888; IEA
- Dusp2 (dual specificity phosphatase 2): enables, IPI with Mapk14 (has input Mapk14) PMID:16288922; IPI with Mapk1 (has input Mapk1) PMID:16288922; IEA
- Dusp4 (dual specificity phosphatase 4): enables, IEA
- Gtf2i (general transcription factor II I): enables, IDA PMID:17052463
- Iqgap1 (IQ motif containing GTPase activating protein 1): enables, ISO; IEA
- Mapkapk2 (MAP kinase-activated protein kinase 2): enables, IBA
- Mapkapk3 (mitogen-activated protein kinase-activated protein kinase 3): enables, IBA
- Mapkapk5 (MAP kinase-activated protein kinase 5): enables, IPI with Mapk6 PMID:15577943; IPI with Mapk4 PMID:16973613; IBA
- Mical2 (microtubule associated monooxygenase, calponin and LIM domain containing 2): enables, IPI with Mapk1 PMID:18241670
- Nbr1 (NBR1, autophagy cargo receptor): enables, IDA PMID:20616007
- Ppm1d (protein phosphatase 1D magnesium-dependent, delta isoform): enables, IBA; IEA; ISO
- Prkg2 (protein kinase, cGMP-dependent, type II): enables, ISS; ISO
- Stau2 (staufen double-stranded RNA binding protein 2): enables, ISO; IEA
- Tnip1 (TNFAIP3 interacting protein 1): enables, ISS; IBA; ISO
- Tpr (translocated promoter region, nuclear basket protein): enables, ISS; ISO

Genes annotated directly: enables, ISO (12):
- Ptafr (platelet-activating factor receptor)
- Map2k4 (mitogen-activated protein kinase kinase 4)
- Rps6ka1 (ribosomal protein S6 kinase A1)
- Arrb2 (arrestin, beta 2)
- Plcb4 (phospholipase C, beta 4)
- Map3k1 (mitogen-activated protein kinase kinase kinase 1)
- Atf7 (activating transcription factor 7)
- Pebp1 (phosphatidylethanolamine binding protein 1)
- Map2k7 (mitogen-activated protein kinase kinase 7)
- Dusp16 (dual specificity phosphatase 16)
- Ptprj (protein tyrosine phosphatase receptor type J)
- Ep300 (E1A binding protein p300)

Genes annotated directly: enables, IEA; ISO (7):
- Abl1 (Abl proto-oncogene 1, non-receptor tyrosine kinase)
- Cdk5rap3 (CDK5 regulatory subunit associated protein 3)
- Gch1 (GTP cyclohydrolase 1)
- Mapk8ip1 (mitogen-activated protein kinase 8 interacting protein 1)
- Mapk7 (mitogen-activated protein kinase 7)
- Sirt1 (sirtuin 1)
- Ace (angiotensin I converting enzyme)

Further genes annotated to more specific terms (7):
Dusp10, Mapk14, Nfatc1, Prkg1, Prmt1, Spag9, Tab1
